Organism: Homo sapiens
Source: miEAA, miRWalk GO mature

microRNAs (28):
hsa-miR-199a-5p, hsa-miR-615-3p, hsa-miR-28-5p, hsa-miR-106b-5p, hsa-miR-215-5p, hsa-miR-1-3p, hsa-miR-877-3p, hsa-miR-324-5p, hsa-miR-129-2-3p, hsa-miR-183-5p, hsa-miR-34c-5p, hsa-miR-324-3p, hsa-miR-193b-3p, hsa-miR-23b-3p, hsa-miR-192-5p, hsa-miR-21-5p, hsa-miR-196b-5p, hsa-miR-16-5p, hsa-miR-26a-5p, hsa-miR-155-5p, hsa-miR-125b-5p, hsa-miR-31-5p, hsa-miR-30a-5p, hsa-miR-24-3p, hsa-miR-101-3p,
hsa-miR-484, hsa-miR-15a-5p, hsa-miR-96-5p

microRNA set: GO0016446 somatic hypermutation of immunoglobulin genes
